# positive regulation of myeloid cell differentiation

Organism: Mus musculus
Source: Gene Ontology annotations
Aspect: biological process
Evidence codes: IBA biological aspect of ancestor; IDA direct assay; IEA electronic annotation; IGI genetic interaction; IMP mutant phenotype; ISO sequence orthology; ISS sequence or structural similarity

Any process that activates or increases the frequency, rate or extent of myeloid cell differentiation.

Genes annotated directly (6):
- Csf3 (colony stimulating factor 3 (granulocyte)): acts upstream of or within, IGI with Clec5a PMID:24216483 | involved in, IEA; IBA
- Hbb-b2 (hemoglobin, beta adult minor chain): acts upstream of or within, IMP (positively regulates myeloid cell differentiation) PMID:21281810
- Fes (Fes proto-oncogene, tyrosine kinase): involved in, ISS; IEA; ISO
- Hmgb1 (high mobility group box 1): acts upstream of or within, IDA (positively regulates myeloid cell differentiation) PMID:7635200; IDA (positively regulates myeloid cell differentiation) PMID:7741753
- Jag1 (jagged 1): acts upstream of or within, IDA PMID:15845452
- Hoxa5 (homeobox A5): involved in, IEA; ISO

Further genes annotated to more specific terms (116):
Inpp5d, Rb1, Ccl3, Kat7, Med1, Gfi1b, Rptor, Cd101, Rab7b, Stat3, Tnf, Nedd9, Il5, Foxo3, Dlk1, Stat5b, Acin1, Faxdc2, Kitl, Jun, Cd74, Ppp3ca, Hcls1, Pou4f2, Tyrobp,
Hif1a, Ror2, Ocstamp, Id2, Prkca, Csf1r, Dcstamp, Tm4sf19, Prkdc, Coro1c, Lef1, Traf6, Tmem64, Tesc, Zfp36l1, Rab44, Gsk3b, Mpl, Ankrd54, Trem2, Mturn, Slc9b2, Cd4, Il23a, Ikzf1,
Casp8, Hax1, Ifng, Ccr1l1, Itgam, Ctnnbip1, Lif, Smap1, Notch2, Ets1, Kdm1a, Pou4f1, Tnfrsf11a, Acvr2a, Csf1, Evi2b, Tal1, Pithd1, Il20, Ripk1, Il3, Pla2g3, Trib1, Ccl9, Isg15,
Tnfsf11, Rcor1, Il12b, Mapk14, Hsf1, Hspa1b, Stat5a, Tgfb1, Fos, Ca2, Gnas, Brd1, Creb1, Gata1, Eeig1, Abcb10, Hmgb2, Stat1, Ccr1, Gata2, Thpo, Acvr1b, Fadd, Ccl5, Ppargc1b,
Hspa1a, Mims2, Klf10, Inhba, Asxl2, Glul, Calca, Ninj1, Il17a, Mir223, Il34, Nckap1l, Gpr68, Prmt1, Scin, Runx1

Identifier: GO:0045639
Synonyms: up regulation of myeloid cell differentiation; up-regulation of myeloid cell differentiation; upregulation of myeloid cell differentiation
Parent terms: is a positive regulation of cell differentiation; is a regulation of myeloid cell differentiation
Regulates: positively regulates myeloid cell differentiation
Child terms with annotated genes: positive regulation of myeloid leukocyte differentiation (79); positive regulation of erythrocyte differentiation (31); positive regulation of megakaryocyte differentiation (11); positive regulation of platelet formation (2)
